# cellular defense response

Organism: Xenopus laevis
Source: Gene Ontology annotations
Aspect: biological process
Evidence codes: IEA electronic annotation

A defense response that is mediated by cells.

Genes annotated directly (1):
- sh2d1a.L (SH2 domain containing 1A L homeolog): acts upstream of or within, IEA

Identifier: GO:0006968
Synonyms: cellular defence response
Parent terms: is a defense response
